Organism: Schizosaccharomyces pombe
Source: PomBase single-locus phenotype annotations (part 7 of 7)

Genes whose perturbation gives this phenotype, continued:
- sws2 (mitochondrial 37S ribosomal protein uS13m): sws2delta (deletion, microscopy) PMID:20473289; sws2delta (deletion, microscopy) PMID:23697806
- syb1: syb1delta (deletion, microscopy) PMID:20473289; syb1delta (deletion, microscopy) PMID:23697806
- syf2: syf2delta (deletion, microscopy) PMID:20473289; syf2delta (deletion, microscopy) PMID:23697806
- syo2: syo2+ (wild_type, Overexpression, cell growth assay) PMID:21340088
- tad2: tad2delta (deletion, microscopy) PMID:20473289; tad2delta (deletion, microscopy) PMID:23697806
- tad3: tad3delta (deletion, microscopy) PMID:20473289; tad3delta (deletion, microscopy) PMID:23697806
- taf1 (histone acetyltransferase Taf1): taf1delta (deletion, microscopy) PMID:20473289; taf1delta (deletion, microscopy) PMID:23697806
- taf10 (SAGA complex/transcription factor TFIID complex subunit Taf10): taf10delta (deletion, microscopy) PMID:20473289; taf10delta (deletion, microscopy) PMID:23697806; taf10delta (deletion, cell growth assay) PMID:21642955
- taf11 (transcription factor TFIID complex subunit Taf11): taf11delta (deletion, microscopy) PMID:20473289; taf11delta (deletion, microscopy) PMID:23697806
- taf12: taf12delta (deletion, microscopy) PMID:20473289; taf12delta (deletion, microscopy) PMID:23697806; taf12delta (deletion, cell growth assay) PMID:21642955
- taf13: taf13delta (deletion, microscopy) PMID:20473289; taf13delta (deletion, microscopy) PMID:23697806
- taf2: taf2delta (deletion, microscopy) PMID:20473289; taf2delta (deletion, microscopy) PMID:23697806
- taf3: taf3delta (deletion, microscopy) PMID:20473289; taf3delta (deletion, microscopy) PMID:23697806
- taf4: taf4delta (deletion, microscopy) PMID:20473289; taf4delta (deletion, microscopy) PMID:23697806
- taf5: taf5delta (deletion, microscopy) PMID:20473289; taf5delta (deletion, microscopy) PMID:23697806; taf5delta (deletion, cell growth assay) PMID:21642955; 1 more
- taf51 (transcription initiation factor TFIID subunit taf73): taf51delta (deletion, microscopy) PMID:20473289; taf51delta (deletion, microscopy) PMID:23697806; taf51delta (deletion, cell growth assay) PMID:11279037
- taf6: taf6delta (deletion, microscopy) PMID:20473289; taf6delta (deletion, microscopy) PMID:23697806; taf6delta (deletion, cell growth assay) PMID:21642955; 1 more
- taf7: taf7delta (deletion, microscopy) PMID:20473289; taf7delta (deletion, microscopy) PMID:23697806
- taf8: taf8delta (deletion, microscopy) PMID:20473289; taf8delta (deletion, microscopy) PMID:23697806
- taf9: taf9delta (deletion, microscopy) PMID:20473289; taf9delta (deletion, microscopy) PMID:23697806; taf9delta (deletion, cell growth assay) PMID:21642955
- tam41: tam41delta (deletion, microscopy) PMID:20473289; tam41delta (deletion, microscopy) PMID:23697806
- tam6: dmo2delta (deletion, cell growth assay) PMID:25552606
- tap42: tap42delta (deletion, microscopy) PMID:20473289; tap42delta (deletion, microscopy) PMID:23697806
- tbc1: tbc1delta (deletion, microscopy) PMID:20473289; tbc1delta (deletion, microscopy) PMID:23697806
- tbf1: tbf1delta (deletion, microscopy) PMID:20473289; tbf1delta (deletion, microscopy) PMID:23697806
- tbp1: tbp1delta (deletion, microscopy) PMID:20473289; tbp1delta (deletion, microscopy) PMID:23697806
- tca17: tca17delta (deletion, microscopy) PMID:20473289; tca17delta (deletion, microscopy) PMID:23697806
- tda1: tda1delta (deletion, microscopy) PMID:20473289; tda1delta (deletion, microscopy) PMID:23697806
- tea4 (tip elongation aberrant protein Tea4): tea4+ (wild_type, Overexpression, cell growth assay) PMID:21340088; tea4+ (wild_type, Overexpression, cell growth assay) PMID:15809031
- teb1: teb1delta (deletion, microscopy) PMID:20473289; teb1delta (deletion, microscopy) PMID:23697806; teb1delta (deletion, cell growth assay) PMID:23314747
- tef3: tef3delta (deletion, microscopy) PMID:20473289; tef3delta (deletion, microscopy) PMID:23697806
- tef5: tef5delta (deletion, microscopy) PMID:20473289; tef5delta (deletion, microscopy) PMID:23697806
- tel2: tel2delta (deletion, microscopy) PMID:20473289; tel2delta (deletion, microscopy) PMID:23697806; tel2-C307Y (amino_acid_mutation, Not assayed or wild type, cell growth assay) PMID:31332096
- tfa1: tfa1delta (deletion, microscopy) PMID:20473289; tfa1delta (deletion, microscopy) PMID:23697806
- tfa2: tfa2delta (deletion, microscopy) PMID:20473289; tfa2delta (deletion, microscopy) PMID:23697806
- tfb1: tfb1delta (deletion, microscopy) PMID:20473289; tfb1delta (deletion, microscopy) PMID:23697806
- tfb4: tfb4delta (deletion, microscopy) PMID:20473289; tfb4delta (deletion, microscopy) PMID:23697806
- tfg1: tfg1delta (deletion, microscopy) PMID:20473289; tfg1delta (deletion, microscopy) PMID:23697806
- tfg2: tfg2delta (deletion, microscopy) PMID:20473289; tfg2delta (deletion, microscopy) PMID:23697806
- thg1: thg1delta (deletion, microscopy) PMID:20473289; thg1delta (deletion, microscopy) PMID:23697806
- thi20: thi20delta (deletion, microscopy) PMID:20473289; thi20delta (deletion, microscopy) PMID:23697806
- tho1: tho1delta (deletion, microscopy) PMID:20473289; tho1delta (deletion, microscopy) PMID:23697806
- tho2: tho2delta (deletion, microscopy) PMID:20473289; tho2delta (deletion, microscopy) PMID:23697806
- thr1: thr1delta (deletion, microscopy) PMID:20473289; thr1delta (deletion, microscopy) PMID:23697806
- tif1: tif1delta (deletion, microscopy) PMID:20473289; tif1delta (deletion, microscopy) PMID:23697806; tif1+ (wild_type, Knockdown, Particle size and count assay) PMID:10462529; 1 more
- tif11: tif11delta (deletion, microscopy) PMID:20473289; tif11delta (deletion, microscopy) PMID:23697806
- tif211: tif211delta (deletion, microscopy) PMID:20473289; tif211delta (deletion, microscopy) PMID:23697806
- tif212: tif212delta (deletion, microscopy) PMID:20473289; tif212delta (deletion, microscopy) PMID:23697806
- tif222: tif222delta (deletion, microscopy) PMID:20473289; tif222delta (deletion, microscopy) PMID:23697806
- tif223: tif223delta (deletion, microscopy) PMID:20473289; tif223delta (deletion, microscopy) PMID:23697806
- tif224: tif224delta (deletion, microscopy) PMID:23697806
- tif225: tif225delta (deletion, microscopy) PMID:20473289; tif225delta (deletion, microscopy) PMID:23697806
- tif301: tif301delta (deletion, microscopy) PMID:20473289; tif301delta (deletion, microscopy) PMID:23697806
- tif302: tif302delta (deletion, microscopy) PMID:20473289; tif302delta (deletion, microscopy) PMID:23697806
- tif303: tif303delta (deletion, microscopy) PMID:20473289; tif303delta (deletion, microscopy) PMID:23697806
- tif306: tif306delta (deletion, microscopy) PMID:20473289; tif306delta (deletion, microscopy) PMID:23697806
- tif307: tif307delta (deletion, microscopy) PMID:20473289; tif307delta (deletion, microscopy) PMID:23697806
- tif313: tif313delta (deletion, microscopy) PMID:20473289
- tif45: tif45delta (deletion, microscopy) PMID:20473289; tif45delta (deletion, microscopy) PMID:23697806
- tif471: tif471+ (wild_type, Overexpression, cell growth assay) PMID:21340088; tif471delta (deletion, microscopy) PMID:20473289; tif471delta (deletion, microscopy) PMID:23697806; 1 more
- tif5: tif5delta (deletion, microscopy) PMID:20473289; tif5delta (deletion, microscopy) PMID:23697806
- tif52: tif52delta (deletion, microscopy) PMID:20473289; tif52delta (deletion, microscopy) PMID:23697806
- til1: SPAC12B10.08cdelta (deletion, microscopy) PMID:20473289; SPAC12B10.08cdelta (deletion, microscopy) PMID:23697806
- tim10: tim10delta (deletion, microscopy) PMID:20473289; tim10delta (deletion, microscopy) PMID:23697806
- tim14: pam18delta (deletion, microscopy) PMID:23697806
- tim16: pam16delta (deletion, microscopy) PMID:20473289; pam16delta (deletion, microscopy) PMID:23697806
- tim17: tim17+ (wild_type, Overexpression, cell growth assay) PMID:21340088; tim17delta (deletion, microscopy) PMID:20473289; tim17delta (deletion, microscopy) PMID:23697806
- tim22: tim22delta (deletion, microscopy) PMID:20473289; tim22delta (deletion, microscopy) PMID:23697806
- tim23: tim23delta (deletion, microscopy) PMID:20473289; tim23delta (deletion, microscopy) PMID:23697806
- tim44: tim44+ (wild_type, Overexpression, cell growth assay) PMID:21340088; tim44delta (deletion, microscopy) PMID:20473289; tim44delta (deletion, microscopy) PMID:23697806
- tim50: tim50delta (deletion, microscopy) PMID:20473289; tim50delta (deletion, microscopy) PMID:23697806
- tim54: tim54delta (deletion, microscopy) PMID:20473289; tim54delta (deletion, microscopy) PMID:23697806
- tim9: tim9delta (deletion, microscopy) PMID:20473289; tim9delta (deletion, microscopy) PMID:23697806
- tip41: tip41+ (wild_type, Overexpression, cell growth assay) PMID:21340088; tip41+ (wild_type, Overexpression, cell growth assay) PMID:16297994
- tkt1: tkt1delta (deletion, microscopy) PMID:20473289; tkt1delta (deletion, microscopy) PMID:23697806
- tlg1: tlg1delta (deletion, microscopy) PMID:23697806
- tmp1: tmp1delta (deletion, microscopy) PMID:20473289; tmp1delta (deletion, microscopy) PMID:23697806
- tna1: tna1delta (deletion, microscopy) PMID:20473289; tna1delta (deletion, microscopy) PMID:23697806
- tnr3: tnr3+ (wild_type, Overexpression, cell growth assay) PMID:21340088; tnr3delta (deletion, microscopy) PMID:20473289; tnr3delta (deletion, microscopy) PMID:23697806; 1 more
- toa1: toa1delta (deletion, microscopy) PMID:20473289; toa1delta (deletion, microscopy) PMID:23697806
- toa2: toa2delta (deletion, microscopy) PMID:20473289; toa2delta (deletion, microscopy) PMID:23697806
- tol1: tol1delta (deletion, microscopy) PMID:20473289; tol1delta (deletion, microscopy) PMID:23697806
- tom20: tom20delta (deletion, microscopy) PMID:20473289; tom20delta (deletion, microscopy) PMID:23697806
- tom22: tom22delta (deletion, microscopy) PMID:20473289; tom22delta (deletion, microscopy) PMID:23697806
- tom40 (TOM complex subunit Tom40): tom40delta (deletion, microscopy) PMID:20473289; tom40delta (deletion, microscopy) PMID:23697806
- top2: top2delta(1-53)-delta-Xba (partial_amino_acid_deletion, Not assayed or wild type, cell growth assay) PMID:1332977; top2delta(42-74)-delta-Sph (partial_amino_acid_deletion, Not assayed or wild type, cell growth assay) PMID:1332977; top2-1-74/SV-delta-Xba (amino_acid_insertion_and_deletion, Not assayed or wild type, cell growth assay) PMID:1332977; 13 more
- top3: top3delta (deletion, microscopy) PMID:20473289; top3delta (deletion, microscopy) PMID:23697806; top3delta (deletion, cell growth assay) PMID:10497270; 2 more
- tor1: tor1+ (wild_type, Overexpression, cell growth assay) PMID:19417002
- tor2: tor2-19 (amino_acid_mutation, Not assayed or wild type, cell growth assay) PMID:17121544; tor2-13 (amino_acid_mutation, Not assayed or wild type, cell growth assay) PMID:17121544; tor2+ (wild_type, Overexpression, cell growth assay) PMID:21340088; 3 more
- tpt1 (tRNA 2'-phosphotransferase Tpt1): tpt1delta (deletion, microscopy) PMID:20473289; tpt1delta (deletion, microscopy) PMID:23697806
- tpx1: tpx1delta (deletion, microscopy) PMID:20473289; tpx1delta (deletion, microscopy) PMID:23697806
- tpz1 (telomere-protecting protein): tpz1delta (deletion, microscopy) PMID:18535244; tpz1delta (deletion, microscopy) PMID:20473289; tpz1delta (deletion, microscopy) PMID:23697806
- tra2: tra2delta (deletion, microscopy) PMID:20473289; tra2delta (deletion, microscopy) PMID:23697806; tra2delta (deletion, cell growth assay) PMID:21642955
- trl1: trl1delta (deletion, microscopy) PMID:20473289; trl1delta (deletion, microscopy) PMID:23697806
- trm7 (tRNA 2'-O-ribose methyltransferase): trm7delta (deletion, microscopy) PMID:20473289; trm7delta (deletion, microscopy) PMID:23697806
- trp1: trp1delta (deletion, microscopy) PMID:20473289; trp1delta (deletion, microscopy) PMID:23697806
- trp2: trp2delta (deletion, microscopy) PMID:20473289; trp2delta (deletion, microscopy) PMID:23697806
- trp3: trp3delta (deletion, microscopy) PMID:20473289; trp3delta (deletion, microscopy) PMID:23697806
- trp4: trp4delta (deletion, microscopy) PMID:20473289; trp4delta (deletion, microscopy) PMID:23697806
- trs1: trs1delta (deletion, microscopy) PMID:20473289; trs1delta (deletion, microscopy) PMID:23697806
- trs120: trs120delta (deletion, microscopy) PMID:23697806; trs120delta (deletion, microscopy) PMID:27082518
- trs20: trs20delta (deletion, microscopy) PMID:20473289; trs20delta (deletion, microscopy) PMID:23697806
- trs23: trs23delta (deletion, microscopy) PMID:20473289; trs23delta (deletion, microscopy) PMID:23697806
- trs31: trs31delta (deletion, microscopy) PMID:20473289; trs31delta (deletion, microscopy) PMID:23697806
- trs33: trs33delta (deletion, microscopy) PMID:20473289; trs33delta (deletion, microscopy) PMID:23697806
- trs65 (TRAPP complex subunit Trs65): trs65delta (deletion, microscopy) PMID:20473289; trs65delta (deletion, microscopy) PMID:23697806
- trx1: trx1delta (deletion, cell growth assay) PMID:27005325; trx1delta (deletion, cell growth assay) PMID:18758731
- trz1: trz1delta (deletion, microscopy) PMID:20473289; trz1delta (deletion, microscopy) PMID:23697806
- trz2: trz2(promoter-delta-TATA) (partial_nucleotide_deletion, Not assayed or wild type, cell growth assay) PMID:27902423; trz2+ (wild_type, Overexpression, cell growth assay) PMID:21208191; trz2+ (wild_type, Overexpression, cell growth assay) PMID:30393157; 7 more
- tsc13 (enoyl reductase): tsc13delta (deletion, microscopy) PMID:20473289; tsc13delta (deletion, microscopy) PMID:23697806
- tsc3: tsc3delta (deletion, microscopy) PMID:20473289; tsc3delta (deletion, microscopy) PMID:23697806
- tsp0: tsp0delta (deletion, microscopy) PMID:30003614
- tsr1: tsr1delta (deletion, microscopy) PMID:20473289; tsr1delta (deletion, microscopy) PMID:23697806
- tsr2: tsr2delta (deletion, microscopy) PMID:20473289; tsr2delta (deletion, microscopy) PMID:23697806
- tti1: tti1delta (deletion, microscopy) PMID:20473289; tti1delta (deletion, microscopy) PMID:23697806; tti1delta (deletion, cell growth assay) PMID:27935167
- tti2 (protein Tti2): tti2delta (deletion, microscopy) PMID:20473289; tti2delta (deletion, microscopy) PMID:23697806; tti2delta (deletion, cell growth assay) PMID:27935167
- tuf1: tuf1delta (deletion, microscopy) PMID:20473289; tuf1delta (deletion, microscopy) PMID:23697806; tuf1delta (deletion, cell growth assay) PMID:15695360
- uaf2: uaf2-Y22K (amino_acid_mutation, Not assayed or wild type, cell growth assay) PMID:15121844; uaf2-C149A (amino_acid_mutation, Not assayed or wild type, cell growth assay) PMID:15121844; uaf2-Y108A,F111A (amino_acid_mutation, Not assayed or wild type, cell growth assay) PMID:15121844; 15 more
- uap2: uap2delta (deletion, microscopy) PMID:20473289; uap2delta (deletion, microscopy) PMID:23697806; uap2::ura4+ (disruption, Null, cell growth assay) PMID:9371883; 1 more
- uap56: uap56delta (deletion, microscopy) PMID:20473289; uap56delta (deletion, microscopy) PMID:23697806; uap56delta (deletion, cell growth assay) PMID:15990877
- uba1: uba1delta (deletion, microscopy) PMID:20473289; uba1delta (deletion, microscopy) PMID:23697806; uba1delta (deletion, cell growth assay) PMID:9168469
- uba3: uba3delta (deletion, microscopy) PMID:20473289; uba3delta (deletion, microscopy) PMID:23697806
- uba5: uba5delta (deletion, microscopy) PMID:20473289; uba5delta (deletion, microscopy) PMID:23697806
- ubc11: ubc11delta (deletion, microscopy) PMID:20473289; ubc11delta (deletion, microscopy) PMID:23697806; ubc11delta (deletion, cell growth assay) PMID:9154838; 1 more
- ubc12: ubc12delta (deletion, microscopy) PMID:20473289; ubc12delta (deletion, microscopy) PMID:23697806
- ubc4: ubc4-delta1-87 (partial_amino_acid_deletion, Not assayed or wild type, cell growth assay) PMID:12724408; ubc4+ (wild_type, Overexpression, cell growth assay) PMID:8972853; ubc4delta (deletion, microscopy) PMID:20473289; 1 more
- ubp10: ubp10delta (deletion, microscopy) PMID:20473289; ubp10delta (deletion, microscopy) PMID:23697806
- ucp3: ucp3delta (deletion, microscopy) PMID:20473289; ucp3delta (deletion, microscopy) PMID:23697806; ucp3delta (deletion, cell growth assay) PMID:15797925; 1 more
- ucp7: ucp7delta (deletion, microscopy) PMID:20473289; ucp7delta (deletion, microscopy) PMID:23697806
- ufd1: ufd1delta (deletion, microscopy) PMID:20473289; ufd1delta (deletion, microscopy) PMID:23697806; ufd1-7 (amino_acid_mutation, Not assayed or wild type, cell growth assay) PMID:22730331; 1 more
- ufe1: ufe1delta (deletion, microscopy) PMID:20473289; ufe1delta (deletion, microscopy) PMID:23697806
- ulp2: ulp2delta (deletion, cell growth assay) PMID:24818994
- ups1 (phosphatidic acid transfer protein Ups1): ups1delta (deletion, microscopy) PMID:20473289; ups1delta (deletion, microscopy) PMID:23697806
- ura6: ura6delta (deletion, microscopy) PMID:20473289; ura6delta (deletion, microscopy) PMID:23697806
- urb1: urb1delta (deletion, microscopy) PMID:20473289; urb1delta (deletion, microscopy) PMID:23697806
- urb2: urb2delta (deletion, microscopy) PMID:20473289; urb2delta (deletion, microscopy) PMID:23697806
- ure2: ure2delta (deletion, cell growth assay) PMID:9339351
- urh2: urh2delta (deletion, microscopy) PMID:20473289; urh2delta (deletion, microscopy) PMID:23697806
- use1: use1delta (deletion, microscopy) PMID:20473289; use1delta (deletion, microscopy) PMID:23697806
- uso1: uso1delta (deletion, microscopy) PMID:20473289; uso1delta (deletion, microscopy) PMID:23697806
- usp101: usp101delta (deletion, microscopy) PMID:20473289; usp101delta (deletion, microscopy) PMID:23697806; usp101delta (deletion, cell growth assay) PMID:17264129
- usp103: usp103delta (deletion, microscopy) PMID:20473289; usp103delta (deletion, microscopy) PMID:23697806
- usp107: usp107delta (deletion, microscopy) PMID:20473289; usp107delta (deletion, microscopy) PMID:23697806; usp107delta (deletion, cell growth assay) PMID:17264129
- usp108: usp108delta (deletion, microscopy) PMID:20473289; usp108delta (deletion, microscopy) PMID:23697806; usp108delta (deletion, cell growth assay) PMID:17264129
- usp109: usp109delta (deletion, microscopy) PMID:20473289; usp109delta (deletion, microscopy) PMID:23697806; usp109delta (deletion, cell growth assay) PMID:17264129
- utp10: utp10delta (deletion, microscopy) PMID:20473289; utp10delta (deletion, microscopy) PMID:23697806
- utp11: utp11delta (deletion, microscopy) PMID:20473289; utp11delta (deletion, microscopy) PMID:23697806
- utp13 (U3 snoRNP-associated protein Utp13): utp13delta (deletion, microscopy) PMID:20473289
- utp14: utp14delta (deletion, microscopy) PMID:20473289; utp14delta (deletion, microscopy) PMID:23697806
- utp15: utp15delta (deletion, microscopy) PMID:20473289; utp15delta (deletion, cell growth assay) PMID:20519959; utp15delta (deletion, microscopy) PMID:23697806
- utp18: utp18delta (deletion, microscopy) PMID:20473289; utp18delta (deletion, microscopy) PMID:23697806
- utp21: utp21delta (deletion, microscopy) PMID:20473289; utp21delta (deletion, microscopy) PMID:23697806
- utp22: utp22delta (deletion, microscopy) PMID:20473289; utp22delta (deletion, microscopy) PMID:23697806
- utp23: utp23delta (deletion, microscopy) PMID:20473289; utp23delta (deletion, microscopy) PMID:23697806
- utp24: utp24delta (deletion, microscopy) PMID:20473289; utp24delta (deletion, microscopy) PMID:23697806
- utp25: utp25delta (deletion, microscopy) PMID:20473289; utp25delta (deletion, microscopy) PMID:23697806
- utp3: utp3delta (deletion, microscopy) PMID:20473289; utp3delta (deletion, microscopy) PMID:23697806
- utp4 (U3 snoRNP protein Utp4): utp4delta (deletion, microscopy) PMID:20473289; utp4delta (deletion, microscopy) PMID:23697806
- utp5: utp5delta (deletion, microscopy) PMID:20473289; utp5delta (deletion, microscopy) PMID:23697806
- utp6: utp6delta (deletion, microscopy) PMID:20473289; utp6delta (deletion, microscopy) PMID:23697806
- utp7: utp7+ (wild_type, Overexpression, cell growth assay) PMID:21340088; utp7delta (deletion, microscopy) PMID:20473289; utp7delta (deletion, microscopy) PMID:23697806
- utp8: utp8delta (deletion, microscopy) PMID:20473289; utp8delta (deletion, microscopy) PMID:23697806
- vac14 (phosphatidylinositol synthesis protein): vac14+ (wild_type, Overexpression, cell growth assay) PMID:21340088
- vht1: vht1delta (deletion, cell growth assay) PMID:12557275
- vid21: vid21delta (deletion, microscopy) PMID:20473289; vid21delta (deletion, microscopy) PMID:23697806
- vma1: vma1delta (deletion, microscopy) PMID:20473289; vma1delta (deletion, microscopy) PMID:23697806
- vma10: vma10delta (deletion, microscopy) PMID:20473289; vma10delta (deletion, microscopy) PMID:23697806
- vma11: vma11delta (deletion, microscopy) PMID:20473289; vma11delta (deletion, microscopy) PMID:23697806
- vma13: vma13delta (deletion, microscopy) PMID:20473289; vma13delta (deletion, microscopy) PMID:23697806
- vma16: vma16delta (deletion, microscopy) PMID:20473289; vma16delta (deletion, microscopy) PMID:23697806
- vma2: vma2delta (deletion, microscopy) PMID:20473289; vma2delta (deletion, microscopy) PMID:23697806
- vma21: vma21delta (deletion, cell growth assay) PMID:25552606
- vma3: vma3delta (deletion, microscopy) PMID:20473289; vma3delta (deletion, microscopy) PMID:23697806
- vma4: vma4delta (deletion, microscopy) PMID:20473289; vma4delta (deletion, microscopy) PMID:23697806
- vma5: vma5delta (deletion, microscopy) PMID:20473289; vma5delta (deletion, microscopy) PMID:23697806
- vma6: vma6delta (deletion, microscopy) PMID:20473289; vma6delta (deletion, microscopy) PMID:23697806
- vma7: vma7delta (deletion, microscopy) PMID:20473289; vma7delta (deletion, microscopy) PMID:23697806
- vma8: vma8delta (deletion, microscopy) PMID:20473289; vma8delta (deletion, microscopy) PMID:23697806
- vma9: vma9delta (deletion, microscopy) PMID:20473289
- vph1: vph1delta (deletion, microscopy) PMID:20473289; vph1delta (deletion, microscopy) PMID:23697806
- vph2: vph2delta (deletion, microscopy) PMID:20473289; vph2delta (deletion, microscopy) PMID:23697806
- vps11: vps11delta (deletion, microscopy) PMID:23697806
- vps1302 (lipid transfer protein): vps1302+ (wild_type, Overexpression, cell growth assay) PMID:21340088
- vps16: vps16delta (deletion, microscopy) PMID:23697806
- vps33: vps33delta (deletion, cell growth assay) PMID:12868054
- vps51: vps51delta (deletion, microscopy) PMID:20473289; vps51delta (deletion, microscopy) PMID:23697806
- vps52: vps52delta (deletion, microscopy) PMID:20473289; vps52delta (deletion, microscopy) PMID:23697806; vps52delta (deletion, cell growth assay) PMID:15797925
- vps53: vps53delta (deletion, microscopy) PMID:20473289; vps53delta (deletion, microscopy) PMID:23697806
- vps54: vps54delta (deletion, microscopy) PMID:20473289; vps54delta (deletion, microscopy) PMID:23697806
- vrg4: vrg4delta (deletion, microscopy) PMID:20473289; vrg4delta (deletion, microscopy) PMID:23697806; vrg4delta (deletion, cell growth assay) PMID:27587357
- vrs1: vrs1delta (deletion, microscopy) PMID:20473289; vrs1delta (deletion, microscopy) PMID:23697806
- vrs2 (valine--tRNA (Val) ligase Vrs2/Vas2): vrs2delta (deletion, microscopy) PMID:20473289; vrs2delta (deletion, microscopy) PMID:23697806; vrs2delta (deletion, cell growth assay) PMID:20106903
- vti1: vti1delta (deletion, microscopy) PMID:20473289; vti1delta (deletion, microscopy) PMID:23697806
- vts1: vts1+ (wild_type, Overexpression, cell growth assay) PMID:21340088
- wat1: wat1-1 (amino_acid_mutation, Not assayed or wild type, cell growth assay) PMID:9108274; wat1-17 (amino_acid_mutation, Not assayed or wild type, cell growth assay) PMID:24586893
- wbp1: wbp1delta (deletion, microscopy) PMID:20473289; wbp1delta (deletion, microscopy) PMID:23697806
- wdr55: wdr55delta (deletion, microscopy) PMID:20473289
- wdr70: wdr70delta (deletion, microscopy) PMID:20473289; wdr70delta (deletion, microscopy) PMID:23697806
- wdr74 (ribosome biogenesis protein wdr74): wdr74delta (deletion, microscopy) PMID:20473289; wdr74delta (deletion, microscopy) PMID:23697806
- wee1: wee1+ (wild_type, Overexpression, microscopy) PMID:10581266; wee1+ (wild_type, Overexpression, cell growth assay) PMID:8163491; wee1-50 (amino_acid_mutation, Overexpression, microscopy) PMID:1464319; 1 more
- win1: win1+ (wild_type, Overexpression, cell growth assay) PMID:21340088; win1(kinase-domain) (partial_amino_acid_deletion, Overexpression, cell growth assay) PMID:9693384
- wip1: wip1delta (deletion, cell growth assay) PMID:21270388
- wis1: wis1-4 (amino_acid_mutation, Overexpression, cell growth assay) PMID:9321395; wis1+ (wild_type, Overexpression, cell growth assay) PMID:21340088; wis1+ (wild_type, Overexpression, cell growth assay) PMID:9136929; 3 more
- wis2 (cyclophilin family peptidyl-prolyl cis-trans isomerase Wis2): wis2delta (deletion, microscopy) PMID:20473289
- wos2: wos2+ (wild_type, Overexpression, cell growth assay) PMID:10581266
- wrs1: wrs1delta (deletion, microscopy) PMID:20473289; wrs1delta (deletion, microscopy) PMID:23697806
- wsp1: wsp1::leu1+ (disruption, Not assayed or wild type, cell growth assay) PMID:11076964
- wtf21: wtf21delta (deletion, microscopy) PMID:20473289
- xan1 (alpha-ketoglutarate-dependent xanthine dioxygenase Xan1): xan1delta (deletion, cell growth assay) PMID:15948966
- xlf1: xlf1-AA (amino_acid_mutation, Overexpression, microscopy) PMID:25533340
- yap18: yap18+ (wild_type, Overexpression, cell growth assay) PMID:21340088
- yea6: yea6+ (wild_type, Overexpression, cell growth assay) PMID:21340088
- ykt6: ykt6delta (deletion, microscopy) PMID:20473289; ykt6delta (deletion, microscopy) PMID:23697806
- yme1: yme1+ (wild_type, Overexpression, cell growth assay) PMID:21340088
- yml6: yml6delta (deletion, microscopy) PMID:20473289; yml6delta (deletion, microscopy) PMID:23697806
- ync13: ync13delta (deletion, microscopy) PMID:20473289; ync13delta (deletion, microscopy) PMID:23697806; ync13delta (deletion, cell growth assay) PMID:30044717
- yos1: yos1delta (deletion, microscopy) PMID:20473289; yos1delta (deletion, microscopy) PMID:23697806
- ypp1 (cargo transport protein Ypp1): ypp1delta (deletion, microscopy) PMID:20473289; ypp1delta (deletion, microscopy) PMID:23697806; ypp1delta (deletion, Other) PMID:28784611; 1 more
- ypt1 (GTPase Ypt1): ypt1delta::ura4+ (disruption, Null, cell growth assay) PMID:2328721; ypt1delta (deletion, microscopy) PMID:20473289; ypt1delta (deletion, microscopy) PMID:23697806
- ypt2: ypt2delta (deletion, microscopy) PMID:20473289; ypt2delta (deletion, microscopy) PMID:23697806
- ypt3: ypt3delta (deletion, microscopy) PMID:20473289; ypt3delta (deletion, microscopy) PMID:23697806; ypt3-ki8 (amino_acid_mutation, Not assayed or wild type, cell growth assay) PMID:27630265; 1 more
- ypt5: ypt5delta (deletion, microscopy) PMID:20473289; ypt5delta (deletion, microscopy) PMID:23697806; ypt5delta (deletion, cell growth assay) PMID:8374169
- yrs1: yrs1delta (deletion, microscopy) PMID:20473289; yrs1delta (deletion, microscopy) PMID:23697806
- ysh1: ysh1delta (deletion, microscopy) PMID:20473289; ysh1delta (deletion, microscopy) PMID:23697806
- yta12: yta12+ (wild_type, Overexpression, cell growth assay) PMID:21340088
- yth1: yth1delta (deletion, microscopy) PMID:20473289; yth1delta (deletion, microscopy) PMID:23697806
- ytm1: ytm1delta (deletion, microscopy) PMID:20473289; ytm1delta (deletion, microscopy) PMID:23697806
- zas1 (transcription regulator Zas1): zas1-1-274 (partial_amino_acid_deletion, Not assayed or wild type, cell growth assay) PMID:29735745; zas1-cdeltaNLS (other, Not assayed or wild type, cell growth assay) PMID:29735745; zas1delta (deletion, microscopy) PMID:20473289; 2 more
- zip1: zip1delta (deletion, cell growth assay) PMID:28388826
- zpr1: zpr1delta (deletion, microscopy) PMID:20473289; zpr1delta (deletion, microscopy) PMID:23697806
- zwf1: zwf1delta (deletion, microscopy) PMID:20473289; zwf1delta (deletion, microscopy) PMID:23697806

Phenotype: inviable vegetative cell population
A cell population phenotype in which all cells in the population are inviable in the vegetative growth phase of the life cycle.
Identifier: FYPO:0002061
Synonyms: inviable cell population during vegetative growth; lethal in vegetative cell population
Parent terms: is a inviable cell population
